quinone reductase (NADPH) activity
Canis lupus familiaris, Gene Ontology annotations

Catalysis of the reaction: 2 a quinone + NADPH + H+ = 2 a 1,4-benzosemiquinone + NADP+.

Identifier: GO:0003960
Synonyms: NADPH:quinone reductase activity
Parent terms: is a NADPH dehydrogenase activity; is a oxidoreductase activity, acting on NAD(P)H, quinone or similar compound as acceptor
Aspect: molecular function
Evidence codes: IBA biological aspect of ancestor; IEA electronic annotation

Genes annotated directly (6):
- A0A8I3PN41: enables, IEA; IBA
- ADH4 (alcohol dehydrogenase 4 (class II), pi polypeptide): enables, IEA
- CRYZ (crystallin zeta): enables, IEA; IBA
- TP53I3 (tumor protein p53 inducible protein 3): enables, IBA; IEA
- VAT1 (vesicle amine transport 1): enables, IEA
- VAT1L (vesicle amine transport 1 like): enables, IEA
